TUBB4A
Homo sapiens, Harmonizome dataset Pathway Commons Protein-Protein Interactions

tubulin, beta 4A class IVa. This gene encodes a member of the beta tubulin family. Beta tubulins are one of two core protein families (alpha and beta tubulins) that heterodimerize and assemble to form microtubules. Mutations in this gene cause hypomyelinating leukodystrophy-6 and autosomal dominant torsion dystonia-4. Alternate splicing results in multiple transcript variants encoding different isoforms. A pseudogene of this gene is found on chromosome X. [provided by RefSeq, Jan 2014] (NCBI Entrez Gene Database, 10382)

Link: http://www.ncbi.nlm.nih.gov/gene/10382
Set type: interacting protein
Association: protein-protein associations from low-throughput or high-throughput protein-protein interaction data
Measurement: association by data aggregation

Genes (1061):
A2M AARS1 AARSD1 ABCD1 ABCD3 ABHD12 ACAD11 ACLY ACOT8 ACP2 ACTB ACTBL2 ACTG1 ACTG2 ACTN1 ACTN2 ACTN3 ACTN4 ADGRE5 ADK ADNP ADRM1 AFG3L2 AGK AGO2
AGO3 AGPAT5 AGPS AHCY AIFM1 AIMP1 AJUBA AKAP8L ALAD ALDH18A1 ALDH1L2 ALDH2 ALG1 ALYREF ANXA2 ANXA6 AP1B1 AP1G1 AP2A1 AP2B1 AP3B1 AP3D1 APEH APMAP ARCN1
ARHGAP21 ARHGAP4 ARHGEF2 ARHGEF6 ARHGEF7 ARL2 ARL8A ARPC5L ARR3 ARRB1 ARRB2 ASAH1 ASB4 ASPH ATAD1 ATAD3A ATAD3B ATAD3C ATG7 ATL3 ATP1A1 ATP1A2 ATP1A3 ATP1A4 ATP1B3
ATP2A1 ATP2A2 ATP2A3 ATP2B1 ATP2B2 ATP2B3 ATP2B4 ATP4A ATP5F1A ATP5F1B ATP5F1C ATP5F1D ATP5MF ATP5MG ATP5MK ATP5PB ATP5PD ATP5PF ATP5PO ATP6AP1 ATP6V1A ATP6V1B2 ATP6V1H ATXN10 ATXN2L
AUP1 AURKA AURKB BABAM2 BAG2 BAG6 BAX BCAP31 BCLAF1 BIN1 BMPR2 BOLA2 BSG BTD BTN2A1 BUB3 BZW1 BZW2 C1QBP C3 CACYBP CAD CALM1 CALU CAMK2D
CAMKMT CAMSAP3 CAND1 CANX CAP1 CAPN1 CAPN2 CAPZA1 CAPZA2 CARD9 CARS1 CAT CCDC124 CCDC47 CCDC85C CCT2 CCT3 CCT4 CCT5 CCT6A CCT7 CCT8 CD109 CD276 CD36
CD44 CD81 CDC37 CDC42EP1 CDIPT CDK11A CDK11B CDK13 CDK3 CDK7 CEP250 CEPT1 CFL1 CHCHD3 CHCHD6 CHD4 CHI3L1 CHP1 CHUK CKAP4 CLGN CLIC1 CLN5 CLN6 CLN8
CLNS1A CLPB CLPP CLPTM1 CLPX CLTA CLTB CLTC CLU CNOT1 CNOT10 CNOT11 CNOT3 CNP COL5A1 COLGALT1 COPA COPB1 COPB2 COPE COPG1 COPG2 COPRS CORO7 COX17
COX4I1 COX5A COX6C COXFA4 CPNE1 CPSF6 CPT1A CPT2 CRTAP CSDE1 CSE1L CSNK1A1L CSNK2A1 CSTF3 CTNNA1 CTNND1 CTPS1 CTPS2 CTSB CTSD CTTN CUL1 CUL3 CUL4A CUL4B
CUL5 CYB5B CYB5R3 CYFIP1 CYFIP2 CYRIA CYRIB DAD1 DARS1 DBN1 DBT DCD DCTN1 DCTN2 DDB1 DDOST DDX1 DDX39B DDX3X DDX6 DECR1 DGKE DGKZ DHCR24 DHCR7
DHRS4 DHRS7 DHRS7B DHX15 DHX9 DIAPH1 DIAPH2 DKC1 DLST DNAJA1 DNAJA2 DNAJA3 DNAJA4 DNAJB1 DNAJB11 DNAJC11 DNAJC7 DNAJC9 DNASE2 DNM1 DNM1L DNM2 DNM3 DOCK8 DPM1
DPP7 DPYSL2 DSG1 DYNC1H1 DYNC1I2 DYNC1LI2 DYNC2H1 ECE1 ECPAS EEF1A1 EEF1A1P5 EEF1A2 EEF1AKMT3 EEF1B2 EEF1D EEF1G EEF2 EFTUD2 EGFR EIF2AK4 EIF2S1 EIF3B EIF3D EIF3F EIF3H
EIF3I EIF3L EIF4A1 EIF4A2 EIF4B EIF4G1 EIF4G3 ELMO2 ELOB ELOC EMC1 EMD ENDOG EPHX1 EPRS1 ERGIC3 ERH ERLIN1 ERLIN2 ERO1A ERP44 ESYT1 ESYT2 ETFBKMT EXOC5
EYS FAF2 FAM162A FAM186B FAM27E3 FAM86B2 FANCD2 FANCI FAR1 FASN FBL FBN1 FBXO25 FBXO3 FBXO6 FDFT1 FKBP10 FKBP5 FKBP8 FKBP9 FLNA FOLR1 FOXK1 FOXK2 G3BP2
GAA GABARAP GALK1 GANAB GAPDH GARS1 GART GATAD2A GBA1 GBF1 GCDH GCN1 GFPT1 GFPT2 GID8 GIGYF1 GLMP GLUD1 GMPS GNA12 GNA13 GNAI2 GNAI3 GNAL GNAO1
GNAS GNAT3 GNB3 GNPAT GNS GPRASP2 GRK2 GRK3 GSN GTF3C1 GTF3C3 GTF3C5 GTF3C6 GUSB H1-1 H1-10 H2AC21 H2BC17 HACD3 HADHA HADHB HARS1 HAT1 HAX1 HDAC2
HDAC6 HEATR1 HEATR3 HEXA HEXD HIGD1A HM13 HNF4A HNRNPA0 HNRNPA1 HNRNPC HNRNPD HNRNPDL HNRNPF HNRNPH1 HNRNPH2 HNRNPK HNRNPM HNRNPR HNRNPU HSD17B12 HSD17B4 HSP90AA1 HSP90AA2P HSP90AA4P
HSP90AB1 HSP90AB2P HSP90AB4P HSP90B1 HSPA13 HSPA1B HSPA1L HSPA2 HSPA4 HSPA4L HSPA5 HSPA6 HSPA8 HSPA9 HSPB1 HSPBP1 HSPD1 HSPH1 HTATSF1 HTT HUWE1 HYOU1 IARS1 IDH1 IDH2
IFIH1 IGF2BP1 IGF2R IGSF8 IKBIP IKBKB IKBKE IKBKG ILF3 ILKAP IMMT IMPDH2 INSM1 IPO5 IPO7 IPO8 IPO9 IQGAP1 IQGAP2 IRAK1 IRS4 ITGA3 ITGA5 ITGAV ITGB1
ITGB2 KARS1 KCNAB1 KCTD12 KDELR2 KHDRBS1 KHSRP KIF11 KIF5A KIF5B KIF5C KLC1 KNDC1 KPNA2 KPNB1 KRT1 KRT10 KRT8 KRTCAP2 KTN1 L1CAM LAGE3 LAMA5 LAMC1 LAMP1
LAMP2 LANCL1 LAPTM4A LARS1 LBR LCP1 LEO1 LETM1 LGALS3BP LIG1 LIMA1 LMAN1 LMAN2 LNPEP LPCAT1 LPCAT2 LRPPRC LRRC8C LRRK2 LYN LYPLAL1 LZTR1 M6PR MAD2L1 MAGED1
MAGED2 MAIP1 MAN2B1 MAP1B MAP2K2 MAP3K1 MAP3K14 MAP3K3 MAP3K7 MAP3K8 MAPK1 MARCKS MARS1 MAT2A MATR3 MAX MBD3 MCM2 MCM3 MCM4 MCM6 MDM2 METTL22 METTL23 MGME1
MICOS13 MLF2 MLLT11 MMS19 MOB1A MOGS MRPL28 MSH2 MTA1 MTA2 MTHFD2 MYH10 MYH9 MYL6 MYO1C MYO1E MYO1F NAA10 NAP1L1 NCAPG NCEH1 NCKAP1L NCSTN NDUFA13 NDUFA5
NDUFA8 NDUFAF3 NDUFAF4 NDUFS1 NDUFS3 NDUFS7 NEK9 NFKB2 NFKBIA NFKBIE NIBAN1 NIPSNAP1 NISCH NKTR NOLC1 NOMO1 NOMO3 NONO NOP10 NOP56 NPC1 NPM1 NR4A1 NRDC NSF
NUCLEOLIN NUP205 NUP210 NUP93 NUP98 OCRL OGDH OGDHL OLA1 OPLAH OPTN OSBPL8 OSGEP OTUD4 OTULINL P3H1 P4HA1 P4HA2 P4HB P4HTM PABPC1 PABPC3 PABPC4 PAICS PARP1
PCBP1 PCBP2 PCMT1 PCNA PCYOX1 PDCD6IP PDHA1 PDHB PDIA6 PELO PEX1 PEX10 PEX13 PEX14 PEX16 PEX19 PEX2 PEX3 PEX5 PFKFB3 PFKL PFKP PGAM5 PGRMC1 PGRMC2
PHB1 PHB2 PHGDH PHIP PI4KA PIGR PIGS PIGT PIK3R1 PIK3R2 PIK3R3 PKM PLA2G15 PLAA PLEC PLIN3 PLOD1 PLOD2 PLOD3 PLS1 PLS3 PLXNB2 PNKD PODXL2 POFUT4
POLD1 POLDIP2 POLR1A POLR1B POLR1F POLR2H POTEKP POU5F1 PPA2 PPM1A PPM1B PPP1CA PPP1CB PPP1CC PPP1R12A PPP2CA PPP2CB PPP2R1A PPP2R1B PPP2R2A PPP2R5C PPP2R5E PPP5C PPP6C PPP6R3
PPT1 PRDX1 PRDX3 PRKACA PRKACB PRKAG1 PRKCD PRKDC PRMT1 PRMT5 PRPF31 PRPF8 PRPS1 PRR4 PSAP PSMC2 PSMC3 PSMC4 PSMC5 PSMC6 PSMD1 PSMD11 PSMD12 PSMD13 PSMD14
PSMD2 PSMD3 PSMD6 PSMD7 PSPC1 PTBP1 PTGES3 PTK2B PTRH2 QARS QPCTL RAB10 RAB11A RAB11FIP5 RAB14 RAB1B RAB21 RAB5C RAB6A RAB7A RAB8A RACK1 RAD23A RADX RAE1
RAF1 RANBP1 RANBP9 RANGAP1 RARS1 RBBP4 RBBP7 RBM10 RCN1 RCN2 REL RELA RELB RFC3 RFT1 RHBDD2 RILPL2 RIPK1 RIPK2 RIPK3 RNH1 RNPEP ROBO1 RPL12 RPL13
RPL14 RPL15 RPL17 RPL18 RPL19 RPL21 RPL22 RPL23 RPL23A RPL24 RPL26 RPL27 RPL28 RPL29 RPL3 RPL31 RPL35 RPL36 RPL4 RPL5 RPL6 RPL7 RPL7A RPL8 RPLP0
RPLP1 RPLP2 RPN1 RPN2 RPS13 RPS14 RPS17 RPS18 RPS19 RPS26 RPS27 RPS28 RPS3 RPS3A RPS4X RPS6 RPS6KA1 RPS6KA2 RPS6KA3 RPS7 RPS8 RPSA RRM1 RUVBL1 RUVBL2
S100A11 SACM1L SAG SART3 SCAMP3 SCARB1 SCARB2 SCCPDH SCFD2 SCO2 SCYL1 SCYL2 SDC3 SDF2L1 SDF4 SDHA SEC22B SEC23B SEC61A1 SEC61B SEC63 SEL1L SEL1L3 SERBP1 SERPINA1
SERPINB8 SERPINH1 SETD3 SF3A1 SF3B1 SF3B2 SF3B3 SFPQ SFXN1 SFXN3 SGSH SH3BP1 SIAE SIRT7 SKP1 SLC16A1 SLC1A5 SLC25A1 SLC25A10 SLC25A11 SLC25A12 SLC25A13 SLC25A18 SLC25A19 SLC25A21
SLC25A22 SLC25A24 SLC25A3 SLC25A33 SLC25A4 SLC25A5 SLC25A6 SLC2A1 SLC37A4 SLC39A7 SLC3A2 SLC7A5 SMARCB1 SMC3 SMC4 SNRPD1 SNRPD2 SNRPF SNW1 SP1 SPIN1 SPIN3 SPINDOC SPTAN1 SPTBN1
SPTLC1 SPTSSA SQOR SRPRA SRPRB SRRM2 SRSF2 SSR1 SSR3 SSR4 ST13 STAT1 STAT2 STAT3 STAU1 STIP1 STK38 STMN1 STMN4 STOM STOML2 STT3A STT3B STUB1 STXBP2
SUMF1 SUMO1 SUMO2 SUN2 SURF4 SV2A SYNCRIP SYNGR1 SYNJ2BP TAB1 TAB2 TAGLN2 TARS1 TARS2 TBK1 TBL1XR1 TCOF1 TCP1 TCP11L1 TECR TF TFRC THOC2 THRAP3 TIMM10
TIMM13 TIMM23 TIMM50 TIMMDC1 TJP1 TM9SF2 TMED10 TMED2 TMEM109 TMEM205 TMEM33 TMOD3 TMPO TMX1 TMX3 TNFRSF1A TNFRSF1B TNPO1 TNPO2 TNPO3 TNRC6B TNS2 TOMM22 TOMM70 TP53
TPBG TPP1 TRADD TRAF1 TRAF2 TRAF6 TRAFD1 TRAP1 TREML2 TRIM21 TRIM28 TRIP13 TRPV4 TSPEAR TTC1 TUBA1A TUBA1B TUBA1C TUBA3C TUBA4A TUBA8 TUBAL3 TUBB TUBB1 TUBB2A
TUBB2B TUBB3 TUBB4B TUBB6 TUBB8 TUBG2 TUBGCP2 TUFM TXN TXNDC15 UBA1 UBA52 UBA7 UBB UBC UBD UBE2C UBE2S UBE3C UBL4A UBR5 UFL1 UQCRC1 UQCRC2 USP15
USP7 USP9X VAMP3 VAPA VARS1 VAT1 VCP VDAC1 VDAC2 VIM VPS35 VPS37C WASHC5 WDR26 WDR6 WDR77 XPO1 XPO4 XPO5 XPO7 XPOT XRCC4 XRCC5 XRCC6 YBX1
YBX3 YWHAB YWHAE YWHAG YWHAH YWHAQ YWHAZ ZMPSTE24 ZNG1F ZRANB2 ZWILCH
